# Phosphatidic acid phosphatase type 2/haloperoxidase

Organism: Homo sapiens
Source: Harmonizome dataset InterPro Predicted Protein Domain Annotations
Set type: protein domain
Association: protein-protein domain associations by sequence similarity to domain signatures
Measurement: association by computational motif search

Genes (18):
- DOLPP1 (dolichyldiphosphatase 1)
- G6PC1 (glucose-6-phosphatase catalytic subunit 1)
- G6PC2 (glucose-6-phosphatase catalytic subunit 2)
- G6PC3 (glucose-6-phosphatase catalytic subunit 3)
- PLPP1 (phospholipid phosphatase 1)
- PLPP2 (phospholipid phosphatase 2)
- PLPP3 (phospholipid phosphatase 3)
- PLPP4 (phospholipid phosphatase 4)
- PLPP5 (phospholipid phosphatase 5)
- PLPP6 (phospholipid phosphatase 6)
- PLPP7 (phospholipid phosphatase 7 (inactive))
- PLPPR1 (phospholipid phosphatase related 1)
- PLPPR2 (phospholipid phosphatase related 2)
- PLPPR3 (phospholipid phosphatase related 3)
- PLPPR4 (phospholipid phosphatase related 4)
- PLPPR5 (phospholipid phosphatase related 5)
- SGPP1 (sphingosine-1-phosphate phosphatase 1)
- SGPP2 (sphingosine-1-phosphate phosphatase 2)

Link: https://www.ebi.ac.uk/interpro/entry/IPR000326
